Relations of Homo sapiens INSIG1 in MSigDB transcription factor motif sets, through Pathway Commons

INSIG1 has its expression controlled by AHR; FOXO1; FOXO4.